Organism: Homo sapiens
Source: miEAA, miRTarBase mature

microRNAs (10):
- hsa-miR-648
- hsa-miR-661
- hsa-miR-181d-5p
- hsa-miR-767-3p
- hsa-miR-221-3p
- hsa-miR-370-3p
- hsa-miR-409-3p
- hsa-miR-222-3p
- hsa-miR-127-3p
- hsa-miR-124-3p

microRNA set: MGMT
